Organism: Homo sapiens
Source: Harmonizome dataset GDSC Cell Line Gene Expression Profiles
Set type: cell line
Association: gene-cell line associations by differential expression of gene across cell lines
Measurement: gene expression by microarray

High expression (149):
HSD17B6, LMOD1, NINJ1, TMEM134, CDK18, AIP, CETP, ERCC2, CORO1B, CLUL1, ALDH1B1, SLC17A5, SDS, WDR25, BTN3A2, ACTA2, TCIRG1, PPFIA1, IL17B, ARHGEF17, POLD4, PLXND1, C2, EPHX1, ITGA5,
NDUFS8, CSF1, PLXDC1, RPS6KB2, PPP1CA, SPSB1, COL4A4, NDUFV1, MYLK, ACTC1, CUL7, ZDHHC7, PFKP, MSC, ALDH3B1, DLGAP4, CNN1, MYL9, SNX6, TCEA2, TAGLN, ACTG2, SERPINB6, ABHD4, IGF1,
PITPNM1, SPON2, MYBPH, DENND2B, EHMT2, GREM1, XCR1, G6PD, HACD1, WHR1, CHKA, SNTA1, SKIC2, LRP5, ABCC10, HLA-E, FZD2, SSTR3, BABAM2, UBE2Q1, IGHMBP2, AKR1B10, HIF1A, PIEZO2, ATP6V1E1,
OPTN, LTBR, PGAP6, STX12, DIP2C, AFG3L2, HTR2B, GALE, KIAA0232, SIDT2, CD36, YME1L1, ORM1, MTX1, MAN1C1, RPS6KC1, BHMT2, IVNS1ABP, CHI3L1, BTN3A1, SPEG, FLNA, CTIF, RIT1, VAMP2,
SLC12A8, ADORA1, ROCK2, TEK, VAMP5, GNG5, PPP6R3, BIN1, RAD9A, HTT, BTN3A3, EHD2, HMGCL, RGS9, DXO, ABCF1, SLC4A2, BAG6, CH25H, TSKU, SLCO2B1, LRRC32, APH1B, SPANXC, ACBD3,
LOC257152, ADD1, PIM1, COL3A1, MFGE8, CTSA, CYP21A2, AMBP, FLNC, TRAPPC8, ACTN1, TNS2, SNTB2, POR, TKT, AP2A2, GTF2IRD1, RNF4, PRL, PC, COLEC12, DSTN, STK32B, SEC23A

Low expression (175):
AXIN1, DLX4, CREB1, FGF5, IL5RA, RPL35A, EXOC4, TAT, SRSF1, FHIT, H2AC13, API5, IQSEC1, NUDT13, ABCG1, CEP97, RPRD1A, OGA, RBMX, ZNF227, AP1G1, SAP30L, CAPN5, CSTF3, H2AC15,
TRA2B, DSC3, H4C6, LRFN4, CCP110, RPL36, TMEM47, RASL11B, ARHGAP19, TSPAN31, FLI1, HNRNPH1, ZNF267, H2AZ2, TAS2R4, RAD51C, RIMS2, HIRIP3, HNRNPM, LPCAT3, KDR, KCNK5, H3-3B, LAD1, TRPM1,
UBA5, FDFT1, ORC1, ZBTB11, MYNN, HNRNPA2B1, H3C10, RAB8A, NYX, AMD1, NUP50, PTPRS, CD83, DOCK1, GP1BA, DDX49, EPPIN, PTK7, SPAM1, MMP16, RANBP17, KIAA1654, SH3GL3, BUB3, ATG13,
ETNK1, WFDC8, TDRD1, H1-3, PHF14, RPL24, MED9, AFF4, TNRC6B, MAU2, MREG, PEX6, PTPRO, NCBP2, SEMA4D, EIF2AK3, MTHFD2, TNFRSF17, AGPAT5, NECAP1, PIP, ACTN2, ZDHHC6, MEFV, SFPQ,
BDH1, RS1, IRF4, TFCP2, TMEM39A, TAF7L, GAD1, CLK1, JAK2, BRD8, CBL, CPB2, PIK3R5, PURG, THUMPD1, ADNP, PAQR4, IFNA2, ENTPD7, CCNJ, TOMM70, KLHL29, PMCH, NUP54, DKFZP564C152,
LY9, BACE2, RNASE1, CCDC14, HMGN1, SLC10A1, SPO11, GHRH, PCK1, CNBP, EDN3, PDZK1IP1, OXNAD1, NEO1, ING1, CNOT8, PPP1CC, SH3PXD2A, KCNQ3, NR6A1, PTK2B, MAPK8IP1, LSM5, RPL35, FNBP4,
KDM4A, HCN4, ZNF197, SLFN12, BCL2A1, SS18L2, CCDC47, TXK, KLF15, DUSP6, LSM6, PDK2, ANKFY1, TSPYL1, TFR2, YTHDC2, CCL16, GDAP1, STAG1, SERPINI1, RHCE, IL22, TBL1X, SPATA6, ST8SIA4

Set: SNU-475
